GO term: melanocyte differentiation
Species: Bos taurus
Database: Gene Ontology annotations
Description: The process in which a relatively unspecialized cell acquires specialized features of a melanocyte.
Identifier: GO:0030318
Synonyms: melanocyte cell differentiation; melanophore differentiation
Parent terms: is a pigment cell differentiation
Aspect: biological process
Evidence codes: IBA biological aspect of ancestor; IEA electronic annotation; ISS sequence or structural similarity

Genes annotated directly (5):
- KIT (KIT proto-oncogene, receptor tyrosine kinase): involved in, ISS
- TYRP1 (tyrosinase related protein 1): involved in, IBA
- CITED1 (Cbp/p300 interacting transactivator with Glu/Asp rich carboxy-terminal domain 1): involved in, IBA
- MEF2C (myocyte enhancer factor 2C): involved in, ISS
- OR51E2 (olfactory receptor family 51 subfamily E member 2): involved in, IEA
